GO term: type I transforming growth factor beta receptor binding
Species: Xenopus tropicalis
Database: Gene Ontology annotations
Description: Binding to a type I transforming growth factor beta receptor.
Identifier: GO:0034713
Synonyms: TGF-beta type I binding; transforming growth factor beta receptor type I binding; type I TGF-beta binding
Parent terms: is a transforming growth factor beta receptor binding
Aspect: molecular function
Evidence codes: IBA biological aspect of ancestor

Genes annotated directly (2):
- tgfbr2 (transforming growth factor beta receptor 2): enables, IBA
- tgfbr2l (transforming growth factor, beta receptor 2 like): enables, IBA
